protein phosphorylated amino acid binding
Rattus norvegicus, Gene Ontology annotations

Binding to a phosphorylated amino acid residue within a protein.

Identifier: GO:0045309
Parent terms: is a phosphoprotein binding
Child terms with annotated genes: phosphotyrosine residue binding (44); phosphoserine residue binding (11); phosphothreonine residue binding (3)
Aspect: molecular function
Evidence codes: IDA direct assay; IEA electronic annotation; ISO sequence orthology

Genes annotated directly (4):
- Arrb1 (arrestin, beta 1): enables, IDA PMID:17513300
- Btrc (beta-transducin repeat containing E3 ubiquitin protein ligase): enables, IEA; ISO
- Crk (CRK proto-oncogene, adaptor protein): enables, IEA; ISO
- Sirpa (signal-regulatory protein alpha): enables, ISO

Further genes annotated to more specific terms (55):
Abl1 Abl2 Acp2 Bcar3 Cbl Cblb Cblc Crkl Fbxw7 Fgr Grb2 Hck Irs1 Lck Ldlrap1 Leo1 Mapk1 Mapk3 Nck2 Nedd4 Pcif1 Pfn1 Pik3r1 Pik3r2 Pik3r3
Pin1 Plcg2 Ptpn11 Ptpn3 Ptpn5 Ptpn6 Rasa1 Rtf1 Samsn1 Scaf4 Scaf8 Sfn Sh2d3c Sh3bp2 Shb Shc1 Shc3 Shd Shf Sla Socs3 Stap1 Syk Vav1 Vav2
Yes1 Ywhab Ywhae Ywhaz Zap70
